# Siderosis

Organism: Homo sapiens
Source: Enrichr library Rare Diseases AutoRIF Gene Lists
Set type: genes associated with a disease
Resource: https://amp.pharm.mssm.edu/geneshot/

Genes (139):
- PTH (parathyroid hormone)
- BID (BH3 interacting domain death agonist)
- TLE5 (TLE family member 5, transcriptional modulator)
- CD4 (CD4 molecule)
- CHI3L1 (chitinase 3 like 1)
- FAP (fibroblast activation protein alpha)
- ERG (ETS transcription factor ERG)
- TNF (tumor necrosis factor)
- GIP (gastric inhibitory polypeptide)
- UROD (uroporphyrinogen decarboxylase)
- FER (FER tyrosine kinase)
- ALAS2 (5'-aminolevulinate synthase 2)
- AGT (angiotensinogen)
- NSF (N-ethylmaleimide sensitive factor, vesicle fusing ATPase)
- PIGA (phosphatidylinositol glycan anchor biosynthesis class A)
- CAST (calpastatin)
- HBB (hemoglobin subunit beta)
- LMX1B (LIM homeobox transcription factor 1 beta)
- MGP (matrix Gla protein)
- TARS1 (threonyl-tRNA synthetase 1)
- TFR2 (transferrin receptor 2)
- ITPA (inosine triphosphatase)
- DGUOK (deoxyguanosine kinase)
- CA2 (carbonic anhydrase 2)
- ADA (adenosine deaminase)
- SLK (STE20 like kinase)
- F3 (coagulation factor III, tissue factor)
- MUSK (muscle associated receptor tyrosine kinase)
- HCCS (holocytochrome c synthase)
- HLA-H (major histocompatibility complex, class I, H (pseudogene))
- HMBS (hydroxymethylbilane synthase)
- GALE (UDP-galactose-4-epimerase)
- DERA (deoxyribose-phosphate aldolase)
- AGA (aspartylglucosaminidase)
- HAMP (hepcidin antimicrobial peptide)
- MEN1 (menin 1)
- VIT (vitrin)
- KIT (KIT proto-oncogene, receptor tyrosine kinase)
- CD55 (CD55 molecule (Cromer blood group))
- MARCO (macrophage receptor with collagenous structure)
- TPH1 (tryptophan hydroxylase 1)
- SOD1 (superoxide dismutase 1)
- TES (testin LIM domain protein)
- HCK (HCK proto-oncogene, Src family tyrosine kinase)
- ECD (ecdysoneless cell cycle regulator)
- BCR (BCR activator of RhoGEF and GTPase)
- POLE (DNA polymerase epsilon, catalytic subunit)
- STAR (steroidogenic acute regulatory protein)
- MAPT (microtubule associated protein tau)
- MAL (mal, T cell differentiation protein (MAL blood group))
- HEPH (hephaestin)
- HPX (hemopexin)
- CIT (citron rho-interacting serine/threonine kinase)
- POR (cytochrome p450 oxidoreductase)
- CBS (cystathionine beta-synthase)
- CIC (capicua transcriptional repressor)
- AIP (AHR interacting HSP90 co-chaperone)
- GNE (glucosamine (UDP-N-acetyl)-2-epimerase/N-acetylmannosamine kinase)
- POMC (proopiomelanocortin)
- POLG (DNA polymerase gamma, catalytic subunit)
- MAG (myelin associated glycoprotein)
- NTM (neurotrimin)
- CD46 (CD46 molecule)
- HJV (hemojuvelin BMP co-receptor)
- TF (transferrin)
- PAH (phenylalanine hydroxylase)
- APOE (apolipoprotein E)
- TRH (thyrotropin releasing hormone)
- TTR (transthyretin)
- HFE (homeostatic iron regulator)
- DCX (doublecortin)
- PRKN (parkin RBR E3 ubiquitin protein ligase)
- PDC (phosducin)
- CDA (cytidine deaminase)
- ARR3 (arrestin 3)
- NUPR1 (nuclear protein 1, transcriptional regulator)
- COIL (coilin)
- IDE (insulin degrading enzyme)
- MSN (moesin)
- CAD (carbamoyl-phosphate synthetase 2, aspartate transcarbamylase, and dihydroorotase)
- IL6 (interleukin 6)
- GLA (galactosidase alpha)
- MMP9 (matrix metallopeptidase 9)
- ATP7A (ATPase copper transporting alpha)
- BOLL (boule RNA binding protein)
- PITX3 (paired like homeodomain 3)
- GAN (gigaxonin)
- ISCU (iron-sulfur cluster assembly enzyme)
- NUCLEOLIN (nucleolin multifunctional protein)
- ABO (ABO, alpha 1-3-N-acetylgalactosaminyltransferase and alpha 1-3-galactosyltransferase)
- APP (amyloid beta precursor protein)
- POLI (DNA polymerase iota)
- ABRA (actin binding Rho activating protein)
- GPI (glucose-6-phosphate isomerase)
- ELL (elongation factor for RNA polymerase II)
- GSTM1 (glutathione S-transferase mu 1)
- SERPINA1 (serpin family A member 1)
- FES (FES proto-oncogene, tyrosine kinase)
- C3 (complement C3)
- RELA (RELA proto-oncogene, NF-kB subunit)
- HP (haptoglobin)
- HLA-A (major histocompatibility complex, class I, A)
- ATM (ATM serine/threonine kinase)
- RPE (ribulose-5-phosphate-3-epimerase)
- NF1 (neurofibromin 1)
- ASL (argininosuccinate lyase)
- NFE2L2 (NFE2 like bZIP transcription factor 2)
- ARC (activity regulated cytoskeleton associated protein)
- SLC40A1 (solute carrier family 40 member 1)
- HEBP1 (heme binding protein 1)
- TPH2 (tryptophan hydroxylase 2)
- LPO (lactoperoxidase)
- CRP (C-reactive protein)
- SCD (stearoyl-CoA desaturase)
- MARS1 (methionyl-tRNA synthetase 1)
- ACD (ACD shelterin complex subunit and telomerase recruitment factor)
- TTPA (alpha tocopherol transfer protein)
- HMOX1 (heme oxygenase 1)
- PIP (prolactin induced protein)
- C2 (complement C2)
- NMS (neuromedin S)
- HLA-B (major histocompatibility complex, class I, B)
- ALAS1 (5'-aminolevulinate synthase 1)
- NOTO (notochord homeobox)
- CD34 (CD34 molecule)
- SNCA (synuclein alpha)
- ABR (ABR activator of RhoGEF and GTPase)
- MYC (MYC proto-oncogene, bHLH transcription factor)
- FOS (Fos proto-oncogene, AP-1 transcription factor subunit)
- ATP7B (ATPase copper transporting beta)
- IGFBP3 (insulin like growth factor binding protein 3)
- CD59 (CD59 molecule (CD59 blood group))
- EPO (erythropoietin)
- ANG (angiogenin)
- GPT (glutamic--pyruvic transaminase)
- BAD (BCL2 associated agonist of cell death)
- MPG (N-methylpurine DNA glycosylase)
- C6 (complement C6)
- GFAP (glial fibrillary acidic protein)
